# N-sulfoglucosamine-3-sulfatase activity

Organism: Bos taurus
Source: Gene Ontology annotations
Aspect: molecular function
Evidence codes: IEA electronic annotation

Catalysis of the hydrolysis of the 3-sulfate groups of the N-sulfo-D-glucosamine 3-O-sulfate units of heparin.

Genes annotated directly (1):
- ARSG (arylsulfatase G): enables, IEA

Identifier: GO:0033889
Parent terms: is a sulfuric ester hydrolase activity
